Organism: Homo sapiens
Source: Human Protein Atlas

Genes (543):
MFN2, THEM4, MECOM, TNFRSF21, SH3GLB1, BCL2L12, CADM1, BCL2L13, LGALS12, HCAR2, PIM2, RNF130, OPA1, STPG1, EPB41L3, UXT, USP17L2, PERP, PARP1, ELMO3, IGFBP3, KRT20, RHBDD1, PRELID1, CD5L,
CDK5, SLK, SIVA1, BCL2L10, IFI16, BCL7B, CYCS, DPP8, CYFIP2, TNFSF12, G2E3, USP17L5, E2F1, TRAF4, CLU, EBAG9, CLPTM1L, CCAR1, CASP9, TFPT, CASP8, PPID, AVEN, TP53, XKR4,
TCIM, CIDEA, PEG3, NTN1, SH3KBP1, PRKD1, TMEM14A, TNFRSF25, CSRNP2, CIDEB, MTCH1, IL19, USP17L26, FAM162A, ING4, DFFB, TRADD, HMOX1, COA8, UNC5D, TRIM39, BCL7C, APIP, EMC4, LGALS7B,
SLC75A1, TMEM219, RMDN3, TRIM35, DRAM1, EDAR, BCL2L2, NOA1, HINT2, TRAF1, USP17L28, CIDEC, ZNF385B, USP17L29, TAF6, MRPL41, KMT2A, IFI27L1, BECN1, TNFRSF10B, INPP5D, BAG6, AKTIP, BAX, EVA1A,
PAK1, PRKCD, TNFRSF1A, CHAC1, MOAP1, TRIAP1, PPP1R13B, LCN2, RACK1, MINDY3, HIP1, BCL2L1, TP73, PAK2, CD27, BID, XIAP, NFKB1, ELMO1, IFI27, VDAC1, BAD, DAXX, DEDD, TNFRSF10D,
CARD6, BRMS1, TIAL1, RNF41, LGALS14, DNAJA3, BCAP31, TNFRSF12A, TP53BP2, NISCH, DAPK3, ITGB3BP, MAP2K4, HIF3A, MUL1, STK4, PAWR, MKNK2, PKN2, FGFR3, DDX47, IFI27L2, FATE1, XAF1, TIGAR,
RABEP1, EI24, PRUNE2, NUAK2, FAM3B, VIL1, AKT2, MAP2K7, C3orf38, USP17L30, ASAH2, RRAGA, JADE1, TMEM214, PPIF, TMBIM6, TP53INP1, NEK6, PLSCR3, GPER1, PACS2, DELE1, NOD1, PML, S100A9,
RTN3, API5, BCL2L14, HINT1, ROCK1, SIAH2, BUB1, AXIN1, PLEKHF1, SLTM, USP17L3, ACVR1C, FEM1B, CCAR2, PRAME, APAF1, TCTN3, BIRC3, KANK2, SGMS1, MIEN1, STK11, TRIB3, UNC5C, CDKN2A,
NDUFA13, BCL2A1, BFAR, FIS1, CHIA, PANO1, PAK4, UNC5A, CASP1, BMX, CDK1, FAIM2, EPHA7, C1QBP, PSMD10, CSNK2A2, FASTK, RRP1B, TP63, RFFL, XKR8, USP17L27, PTEN, BNIP3, GADD45B,
CARD14, ZC3H8, HIPK2, DIABLO, OGT, CAAP1, BNIP2, TGFBR2, NOL3, GRAMD4, FAS, MCL1, DNASE1, MAP3K9, ZSWIM2, ZC3H12A, PDCD6IP, BBC3, BEX3, CSRNP1, GABARAP, SLC5A11, NAE1, ACIN1, MAP2K6,
RIPK2, MEF2D, MDM2, STK24, PSME3, CRADD, RASSF6, KIF1B, KLLN, GPR65, MYDGF, MELK, SLC5A8, BOK, DPF2, CSRNP3, PPP1R15A, PIM1, DAB2, STEAP3, DAP, LGALS16, ZMAT3, SIAH1, AIMP2,
STK17A, ERN2, CDIP1, CEACAM5, CASP5, JTB, PCSK9, BUB1B, RASSF7, SHISA5, GHITM, RIPK1, FASLG, NLRC4, PDCL3, DDIT4, SMNDC1, ATG5, ADAMTSL4, TNFRSF1B, PDCD6, RNF34, HTT, TNIP2, FGFR2,
LGALS7, PYCARD, GZMB, DRAM2, PDCD1, CSNK2A1, RPS3, HTRA2, ZDHHC16, USP17L1, EPHA2, DYNLL1, EGLN3, PEA15, BAK1, MAPK1, PSEN1, BNIPL, CHI3L1, DDIT3, PTRH2, SPIN2B, DIDO1, TRAF2, APLP1,
TRAF7, RNF152, SGK1, TICAM1, SQSTM1, BNIP3L, TIA1, PHLDA1, BIRC2, SHB, PPM1F, FKBP8, FAIM, LGALS1, PRKCB, PMAIP1, CKAP2, C1D, MAP3K5, CXCR3, MTFP1, DNASE2, S100A14, SIX1, ERBB4,
BIRC7, DAP3, GADD45G, GZMM, TNFRSF10C, PAK5, DAPK1, TNFAIP3, MAPK14, THBS1, TMEM102, APP, CASP6, RALB, IFI6, RTKN, HRK, GRK5, ABL1, AIFM3, DFFA, SUDS3, CDK11A, AREL1, KLF11,
ERN1, THOC6, PDCD7, RNF183, SRA1, IFIT2, COMP, SIRT1, BCL2, TMBIM4, CFLAR, FADD, SRGN, PTPRH, NOC2L, BCL10, FOXO3, DAPL1, HIPK3, DNASE1L3, PEG10, RTL10, RASSF5, ECSCR, WWOX,
BCAP29, CD47, DAPK2, APBB1, DOCK1, P2RX1, MAP3K7, TRIM69, RHOB, RAD21, BLCAP, NAIF1, MZB1, G0S2, NAIP, STK17B, FOXO1, PDCD10, PLK3, BAG3, TOX3, IL24, NLRP2, TNFRSF6B, RYBP,
ITCH, SHF, FAM32A, ERO1A, DEDD2, TPX2, MAP1S, ITPR1, UBE2D3, PPP2R2B, MAPK3, DAD1, LTBR, BIRC5, CHMP3, MEF2A, CEACAM6, DDX3X, CASP10, TRAF3, CASP3, TNFRSF18, ELMO2, KCNIP3, XKR9,
POU4F2, RNF216, BIK, TM2D1, CIB1, CITED1, USP17L24, BCL2L2-PABPN1, AIMP1, BRSK2, THOC1, FAF1, DDIAS, BCL2L11, PPP1R13L, BCL2L15, CDCA7, USP17L25, ATG4D, ZBP1, GULP1, C6orf120, DYRK2, TP53AIP1, TRAF5,
SGPL1, XBP1, DNAAF10, NGFR, FBXO10, STK3, RPS6KB1, BLID, NR3C1, RELT, FHIT, BABAM2, PUF60, TNFRSF19, GDF6, GAS2, AKT1, CHEK2, TAX1BP1, RNF144B, PIM3, PIDD1, LGALS13, PDCD4, PPIA,
AIFM1, TAOK1, SLC25A6, BAG1, PDCD2, PDCD5, BMF, CDK11B, CIAPIN1, GAPDH, FAP, BEX2, MEF2C, EAF2, ZFAND6, UBE2Z, TNFRSF11B, CASP7, CASP2, STK26, PHLPP1, DAB2IP, TGFBR1, TCHP, SULF1,
BNIP1, PRKCA, IFT57, PHLDA3, MADD, DCC, BTK, NME6, TNFAIP8, BIRC6, RIPK3, UNC5B, RBM5, S100A8, TNFSF10, TNFRSF10A, AEN, ARL6IP1

Gene class: Apoptosis
